# aminoacyl-tRNA metabolism involved in translational fidelity

Organism: Gallus gallus
Source: Gene Ontology annotations
Aspect: biological process
Evidence codes: IDA direct assay; IEA electronic annotation

Any process which detects an amino-acid acetylated tRNA is charged with the correct amino acid, or removes incorrect amino acids from a charged tRNA. This process can be performed by tRNA synthases, or by subsequent reactions after tRNA aminoacylation.

Genes annotated directly (1):
- DTD2 (D-tyrosyl-tRNA deacylase 2 (putative)): involved in, IDA PMID:29410408

Genes annotated directly: involved in, IEA (9):
- AARS2 (alanyl-tRNA synthetase 2, mitochondrial)
- AARSD1 (alanyl-tRNA synthetase domain containing 1)
- DTD1 (D-tyrosyl-tRNA deacylase 1)
- IARS (isoleucyl-tRNA synthetase)
- IARS2 (isoleucyl-tRNA synthetase 2, mitochondrial)
- LARS (leucyl-tRNA synthetase)
- LARS2 (leucyl-tRNA synthetase 2, mitochondrial)
- LOC107049913
- PRORSD1P (prolyl-tRNA synthetase associated domain containing 1, pseudogene)

Identifier: GO:0106074
Parent terms: is a tRNA metabolic process; is a regulation of translational fidelity
